Organism: Mus musculus
Source: Alliance of Genome Resources curated wild-type expression
Aspect: anatomical structure

Genes expressed here (1):
- Hsd17b1 (hydroxysteroid (17-beta) dehydrogenase 1): (TS28, RNA in situ) PMID:10650959

Structure: mural of secondary follicle
Identifier: EMAPA:29870
Parent terms: part of follicle cell of secondary follicle
